# MP_SMALL_LOWER_INCISORS

Organism: Mus musculus
Source: MSigDB 2026.2.Mm, Mammalian Phenotype Ontology

reduced size of the lower set of long teeth that are the most anterior and prominent in the jaw

Members (10):
- Lmna (lamin A)
- Lrp6 (low density lipoprotein receptor-related protein 6)
- Irx1 (Iroquois homeobox 1)
- Grem2 (gremlin 2, DAN family BMP antagonist)
- Gja1 (gap junction protein, alpha 1)
- Amelx (amelogenin, X-linked)
- Mmp14 (matrix metallopeptidase 14 (membrane-inserted))
- Dlx5 (distal-less homeobox 5)
- Gata3 (GATA binding protein 3)
- Ostm1 (osteopetrosis associated transmembrane protein 1)

Exact source: MP:0030080
